Pgr (progesterone receptor)
Mus musculus, ChIP-Atlas target genes

Method: ChIP-seq peaks within 1 kb of the transcription start site, averaged over public experiments; at most 1,000 genes are listed

Genes ranked by mean peak score (1000):
Slc35a4, Apbb3, Rpl27, Bsdc1, Mt1, Slc10a6, Atf7ip, Myo1h, Zfp788, Tspyl2, Scfd2, Rrm2b, Zfp1, Eva1c, Mafk, Tmem167b, Trpm3, Ralbp1, Egln2, Mrtfb, Dpf2, Anxa4, Ifrd1, Cltc, Setd2,
Slc33a1, Ilf2, Psma6, Klf15, Haus6, Cdkn1a, Calu, Prmt5, Cyp4f13, Tpp2, Map3k6, Kcnab3, Jmjd1c, Ifitm2, Fam13a, Polg, Pmm1, Ndufs7, Plekha7, Fam117b, Per1, Nfkbia, Pld1, Doc2b, Ccng1,
Ip6k2, Rps29, Txnip, Atf3, Frg2f1, Foxj3, Sacm1l, Tbl2, Agfg2, Ccdc166, Trmo, Mocs1, Clic4, Hagh, Fahd1, Srsf5, Mad2l1, Mak16, Gpbp1, Clns1a, Fmc1, Ggt5, Steap4, Knl1, Tcp11l2,
Cdc37l1, Serpine1, Lta4h, Ctnna3, Ciart, Agbl5, M6pr, Opn3, Calm3, Ccni, 2010109A12Rik, Pstk, Prcc, Ifi35, Fam168a, Pde6h, Cxcl5, Zgrf1, Larp7, Ndrg2, Galnt11, Prkcsh, Odad3, Ccdc107, Wasf2,
Hjurp, A730008H23Rik, Gorasp2, Gpn3, Fam216a, Mmachc, Ccdc163, Cdv3, Sumo2, Mrpl45, Spty2d1, Setx, Tmem209, Ssmem1, Trim41, Anks3, Dnaaf8, B3galnt2, Eci2, Rpl37a, Lars2, B3galt9, Vps26c, Irak3, Sbf2,
Tiparp, Cfap298, Nelfa, Rnf31, Psme2, Tmem147, Zfp13, Mettl26, Dnajc16, Zfat, Sun2, Tpt1, Poc5, Man1b1, Hopx, Cdk5, Ivd, Zmynd8, Eef2k, Dmxl2, Dync1i2, Hmgcs1, Mapk14, Elf1, Rbm39,
Baz1b, Mtdh, Zfp91, Lpxn, Ttc32, Tia1, Adck2, Scnn1a, Vps33a, Wbp4, Zc3h13, Pcdhgc3, Malt1, Mynn, Htra2, Sult1a1, Mylk3, Ywhab, Cenpu, Dnajb4, Cnot6, Ehbp1, Ppp1r12b, Ly6a, Rnf7,
Dpep1, Narf, Pdxk, Xrcc6, Desi1, Ube2f, Gpat4, Klf2, Hspa14, Cdnf, Camsap2, Adnp, N4bp2l2, Banp, Pla1a, Kifap3, Phyhd1, Amotl1, Rwdd1, Folr2, Phf20, Slc26a8, Mob3a, Izumo4, Nr1d2,
Kdm3a, Mfsd8, Camta1, Zfp963, Ilf3, Dynlt2a2, Dynlt2a3, Klhl38, Aptx, Faf1, Ticam1, Cep120, Slc29a1, Vars1, D17H6S56E-5, Tmem59, Tceanc2, Acot1, Capn10, Zfp740, Timm13, Ccar1, Bphl, Utp25, Dus1l,
Tcf3, Med30, Urgcp, Mtf2, Ttc9c, Hnrnpul2, Coro1b, Cfap20, Abo, H4f16, Rnf130, Ubxn10, Cox20, Ndc1, Urb1, Klhdc9, Maff, Hspa8, Inf2, Tcte3, Phf5a, Aco2, Zfp948, Nabp1, Mapk6,
Msi2, Defb13, Stk25, Derl1, Ddost, Gpsm1, Nod1, Huwe1, Ranbp2, Taf9, Rad17, Ak6, Rmnd5a, Tdrd3, Maz, Spdye4b, Rbak, S100a10, Asmt, Rps6, Spred1, Spink8, Timm17b, Pqbp1, Kctd17,
Sptlc2, Mideas, Ermardl1, Ica1, Tmcc2, Pdss1, Rab15, Tbc1d8, Supv3l1, Mycbp, Nudt9, Map2k7, Dock9, Rab33b, Rab11a, Tmem135, Wdr62, Nfe2l1, Rnh1, Esyt2, Slc39a13, Ermardl2, Gpsm2, Mief2, Nfat5,
Tmem65, AW549877, Nfyc, Ssu72, Ndufv2, Kifc1, Chordc1, Snx10, Nop14, Grk4, Pknox1, Rita1, Ddx54, Plin4, Kdsr, Ddx10, Hectd1, Otud6b, Stat3, Tubg1, Retreg3, Pnisr, Ccdc88a, Pkig, Snx5,
Mgme1, Il31ra, Edem3, Pa2g4, Hinfp, Ndufv1, Herpud2, Ep400, Leprot, Coq10b, Rab28, Cnot10, Zfp317, Srd5a3, Lrrc61, Rap2a, Washc4, Ilrun, Mt2, Adamts10, Glt28d2, Ppat, Paics, Zmym6, Mtrex,
Dhx29, Pcf11, Nfx1, Hspa9, Srsf7, Napepld, Zscan20, Get1, Ndufb5, Mrpl47, Ube2h, Ermard, Ppp6r3, Fra10ac1, Hemk2, Tmem185b, Mpnd, Tef, Cox5a, Ddx20, Myo9b, Haus8, Thyn1, Acad8, Leng8,
Deptor, Tbck, Aimp1, Marchf2, Zc3h6, Oplah, Gabarapl1, Tmem127, Ciao1, Acadm, Tcta, Rhoa, Focad, Ate1, Atg14, Ptcd2, Mrps27, Lims1, Yeats4, Cutc, Cox15, Smim14, Polr3e, Atxn7l1, Cct8,
Ifi204, Adissp, Lrr1, Rpl9, Lias, Ufsp2, Gpatch8, Cfap96, Hexim2, Nolc1, H4c8, Rcan1, Abhd18, Tomt, Lamtor1, Pip4p1, Brpf1, Gm5148, Usp8, Fzd4, Vps13b, Rexo4, Hps5, Gtf2h1, Zyx,
Erc1, Nup214, Ddhd2, Mbd3, Dcaf4, Ggct, Ugt1a6a, Kmt2b, Wwox, Oxnad1, Dph3, Sertad2, Smpd3, Ints10, Atad2, Hint3, Ascc1, Anapc16, Snx1, Pdk4, Kbtbd3, Gcnt2, Aasdhppt, Ifnar1, Mettl25,
Ccdc59, Pemt, Gba1, Iqch, Aagab, Kifc5b, Gsn, Map3k2, Repin1, Ap1g1, Sde2, Zscan22, Wdr43, Ndufa10, Susd6, Adgrf4, Cox18, Cpt2, Sgf29, Slc35b1, Dnaaf10, Pno1, Pdap1, Bud31, Tmem126b,
Abcd4, Tor1aip2, Rfesd, Nme1, Zfp473, Vrk3, Sptan1, P4ha1, Eif4ebp1, Trmt2a, Ranbp1, Vdac2, Ube2q1, Zfp35, Cry2, Rab10, Pacsin2, Nampt, Tor1aip1, Txnl4b, Dhx38, Crp, Vps4a, Rps27a, Clhc1,
Smarcc2, Stap2, Dmac2, Zpbp2, Mrpl44, Anxa5, 1810062G17Rik, Nol8, Cenpp, Chmp7, Csnk1g2, Klhl18, Kif9, Rpl22, Il6ra, Prdm10, Snrnp70, Edrf1, Cycs, Rpl21, Naa40, Dgat2, Dhx16, Gmfb, Arih1,
Sod2, Phactr4, Cfap418, Akap11, Xpnpep3, St13, Bbs2, Trap1, Cep63, Anapc13, Acy3, Polr2a, Med11, Zfp119a, Wwc2, Cops8, Colgalt1, Birc2, Limk1, Septin7, Bod1l, Slf2, Abcf2, Daam1, Gar1,
Gatad2b, Asb7, Nudt15, Ppp1r15b, Chrac1, Zbtb21, Bhlhe40, Fam76a, Ppp2r3a, Drc8, Slc25a3, Tsn, Aacs, Chdh, Fyb2, Isg20, Rpl3, Arhgef37, Trmt1l, Swt1, Matr3, Ankrd24, Ski, Trappc2b, Prkra,
Itga3, Sumf1, Sirt6, Alkbh5, Tssk6, Ndufa13, Dcps, Fbxw7, Tent2, Ppm1k, Pole3, Ccdc117, 4933430I17Rik, Topors, Tzmp1, Polr3f, Dzank1, Ubxn7, Zfp959, Lcn2, Tmem87b, Snrpc, Tmed9, Psmd3, Nup133,
Ctnnb1, Tmod3, Atosa, Snx17, Eif2b4, Amdhd2, Ints7, Dtl, Pigt, Otud1, Wdfy2, Tpr, Odr4, Aco1, Poc1a, Uspl1, Psen2, Lca5l, Ttc14, Ccnt1, Trappc8, Phb2, Emg1, Gm13285, Ppp3r1,
Got1, Rmnd1, Nopchap1, Dcph1, Mettl17, Mapkap1, Cd164, Gm13290, Gm13289, Ist1, Gm4925, Epg5, Arl1, Tsen2, Vamp4, Them4, Eif3f, Mga, Cyp51, Ripk4, Pts, Zfand5, Crppa, Tmem250, Rps12,
Qtgal, Rbm18, Mrrf, Gphn, Fam227b, Dtwd1, Slbp, Shroom3, Mrps28, Gbe1, Orc4, Mbd5, Slc25a4, Ahcyl1, Tfam, Gss, Plscr4, Nit2, Eprs1, Crem, Srsf1, Tti2, Pnpla8, BC003965, Bsg,
Parp2, Slc35e2, Rsbn1, Kif1c, Inca1, Klhl24, H4c3, Dnajb12, Ints13, Fgfr1op2, Diaph1, Ccdc126, Yif1b, Lnpep, C1qtnf6, Lmbrd1, Cstf2t, Utp3, Plekhg2, Kptn, Rbm25, Ube3c, Msra, Lztfl1, Zfp672,
Tbrg1, Hspe1, Hspd1, Atg5, Thumpd3, Clk4, BC049762, Nudcd3, Rpl5, Setd3, Ccnk, S100a3, Ccdc91, Usp36, Ly6c1, Zfp866, Polr3b, Mvk, Mmab, Ddx50, Mroh1, Gtf2h3, Eif2b1, Zbtb40, Itfg2,
Pyroxd1, Rptor, Eps15l1, Actr3, Ubac2, Anapc5, Arpc5l, Srp54c, Srp54b, Acadl, Stx4a, Gemin4, Dbil5, A930018P22Rik, Septin2, Hdlbp, Vta1, Cdk13, Phf14, Ier3ip1, Slc25a32, Dcaf13, Coxfa4, Rps3a1, Eif4b,
Wdr38, Tomm20, Mrpl30, Mrpl11, Mphosph9, Mitd1, Mtrfr, Lrpprc, Tcea1, Trappc9, Rfx5, G3bp2, Csde1, Ppm1a, Nup54, Ythdf3, Entpd1, Crebl2, Atf4, Gin1, Cherp, Setd4, Mtmr4, Ttll13, Prr14l,
Ikbkg, Upf2, Srd5a1, Nsun2, Atp5mj, Cmtm1, Thrap3, Pfkfb3, Elmod2, Zfp655, Arap1, Dhx35, Asah1, Tnrc6c, Phrf1, Usp20, BC005624, Flywch1, Ino80, Ccdc63, Bmf, Zfp623, Suco, Zfp868, Pear1,
Fitm2, Wdr36, Pdss2, Ppp1cb, Med18, Dnajc10, Eif5a, H3f3b, Anapc10, Abce1, Atf6, Smg9, Glul, H2ac19, H2ac18, Lmbr1l, Chd1l, Slc35f5, Scaf11, Cdk7, Camsap1, Abhd11, Rps6ka5, Cdk5rap2, Zfp846,
Hspa4, Usp2, Cdk11b, D2hgdh, Saysd1, Pole4, Ncoa5, Vps29, Rad9b, Neurl4, 2810408A11Rik, Top2b, Ralb, Nr2c2, Sspn, Stk32c, Lrrc27, Trip12, Fbxo36, Nat10, Mff, Rab3gap2, Calm1, Smco4, Dusp23,
Fxr2, Rnf14, Fus, Zc3h18, Serinc3, Bambi, Isca2, Qtrt2, Ccdc191, Rdh14, Timm22, Ciao2b, Arfgap2, Nutf2, Med6, Ccnl1, Tsnax, Mcm7, Ap4m1, Exosc5, Bckdha, Vapa, Phf7, Bap1, Sgo1,
Srrm2, Fam107a, Pcif1, Tbx3, Itpr2, Smarcad1, Hnrnpa2b1, Cbx3, Smg7, Etfrf1, Dnai7, Birc5, Dph6, Lyrm7, Lonp2, Des, Slc30a5, Isy1, Kmt2d, Ddx41, Ddx24, Cep85, Ddx42, Ccdc47, Atl3,
Ice1, Tnrc6a, Tsc22d4, Dlat, Ccdc171, Dyrk1a, Ptp4a1, Cetn3, Mecp2, Zer1, Fancc, Fbxl3, Zfp119b, Psmb2, Ppm1l, Aloxe3, Nuf2, Bcar3, Ppp4r3b, Mef2a, Ppip5k2, Fchsd2, Carm1, Ssbp1, Erlin2,
A430005L14Rik, Ikzf5, Acadsb, Osbpl1a, Akap1, Opa1, Kmt2a, Hk1, Cpsf1, Dhx8, Eif2d, Nup50, Calr, Mageb3, Ctdspl2, Tmtc3, Cep290, B2m, Rpl10a, Rnaseh2a, Cd47, Cdc34, Pprc1, Cxxc1, Nfe2l2,
Ptk7, Pop7, Wdr46, Pfdn6, Mmadhc, Eif2s3x, Rad23b, Zfp869, Cry1, Ell, Sec61a2, Rnps1, Ankrd37, Rpp14, Lcmt2, Htd2, Mapda, Ptpn22, Epc1, Ppme1, C2cd3, Pex2, Kdm5c, Smim13, Txndc16,
Gpr137c, Ddx5, Cep95, Tns2, Sec61b, Alg2, Ccdc62, Kdm5a, Cenpe, Tbc1d14, Aasdh, Tsga10, Ube2j2, Etfdh, 4930579G24Rik, Rubcn, Snrpa, BC024978, U2surp, Rnmt, Mob1a, Mims1, Pde8a, Ubxn2b, Amz2
